GO term: 'de novo' NAD+ biosynthetic process from L-aspartate
Species: Aspergillus nidulans FGSC A4
Database: Gene Ontology annotations
Description: The chemical reactions and pathways resulting in the formation of nicotinamide adenine dinucleotide (NAD+), beginning with the catabolism of L-aspartate into the precursor quinolinate. NAD+ is a coenzyme that interconverts with its reduced form, NADH, in many redox and catabolic reactions.
Identifier: GO:0034628
Synonyms: 'de novo' NAD biosynthetic process from L-aspartate; nicotinamide nucleotide anabolism from aspartate; nicotinamide nucleotide biosynthetic process from aspartate; nicotinamide nucleotide formation from aspartate; nicotinamide nucleotide synthesis from aspartate
Parent terms: is a aspartate metabolic process; is a NAD+ biosynthetic process; is a proteinogenic amino acid metabolic process
Aspect: biological process
Evidence codes: IEA electronic annotation

Genes annotated directly: involved in, IEA (5):
ANIA_01271 BNA1 bna4 bna5-1 bna5-2
